Relations of Homo sapiens PABPC1L in curated interaction databases, through Pathway Commons

PABPC1L interacts with ANLN (BioGRID) [PMID 31586073]; AURKB (BioGRID) [PMID 31586073]; BMI1 (IntAct) [PMID 34316702]; CFTR (IntAct/BioGRID) [PMID 26618866]; CIT (BioGRID) [PMID 31586073]; CYLD (BioGRID) [PMID 27591049]; ECT2 (BioGRID) [PMID 31586073]; ESR1 (IntAct) [PMID 25604459]; ESR2 (IntAct) [PMID 21182203]; GCM1 (IntAct/BioGRID) [PMID 35140242]; GSPT2 (BioGRID) [PMID 33961781]; HEXIM1 (BioGRID) [PMID 29845934]; KIF14 (BioGRID) [PMID 31586073]; KIF20A (BioGRID) [PMID 31586073]; KIF23 (BioGRID) [PMID 31586073]; LARP7 (BioGRID) [PMID 29845934]; MEPCE (BioGRID) [PMID 29845934]; PABPC5 (BioGRID) [PMID 33961781]; PAIP1 (IntAct/BioGRID) [PMID 26186194, 28514442, 33961781]; PAIP2B (BioGRID) [PMID 33961781]; PLEKHA4 (BioGRID) [PMID 31091453]; PRC1 (BioGRID) [PMID 31586073]; PRKN (BioGRID) [PMID 24244333]; TRIM11 (BioGRID) [PMID 34767673]; TRIM25 (BioGRID) [PMID 29117863].
PABPC1L interacts with XPO1 (BioGRID) [PMID 26673895].